Organism: Homo sapiens
Source: ChEA3 tissue library, osteoblast
Content: genes co-expressed with the factor in samples of this tissue

Co-expressed genes (300):
GOLGA6L2, PCSK5, MC2R, ABC7-481722F1.1, ABC9-43961700F1.1, AC000111.4, AC004006.2, AC005034.2, AC005255.6, AC005626.3, AC007136.1, AC007568.1, AC009965.1, AC010095.6, AC010518.3, AC011233.2, AC011513.3, AC011515.2, AC012497.2, AC016561.1, AC018693.5, AC068831.12, AC073464.6, AC078899.4, AC078974.2,
AC087499.9, AC090955.5, AC092570.1, AC092646.1, AC103563.7, AC104306.4, AC104389.32, AC104698.2, AC104843.4, AC105443.2, AC113618.2, AC114755.2, AC114973.1, AC117947.1, AC134915.1, AC136352.1, AC136616.2, ACTR3BP3, ADAM6, AF003529.2, AGGF1P4, AL591704.7, AL591704.9, ANKRD26P2, AP000350.7,
AP000351.4, AP000358.5, AP000563.2, AP000641.1, AP000648.6, AP003385.2, APOBEC1, APOBEC3AP1, ARHGAP42P3, ARL2BPP1, ARL2BPP5, ATP5MC1P1, ATP8A2P1, BCAS2P3, BMI1P1, BMP15, BNIP3P31, BSPH1, BTF3P15, C1QBPP1, C1QL1P1, C2orf69P4, CABP2, CATSPER4, CCNB1IP1P2,
CD24P2, CEACAM4, CEACAMP3, CH17-219N22.1, CH17-223I5.1, CH17-60O17.5, CHMP1AP1, CMB9-14B22.1, CNOT7P2, CRIP1P4, CRYGC, CT45A2, CT45A8, CTA-150C2.20, CTAG1B, CTB-31C7.3, CTB-95B16.1, CTBP2P1, CTC-360J11.6, CTC-447K7.1, CTC-499B15.1, CTD-2014N11.2, CTD-2017D15.1, CTD-2117L12.3, CTD-2144E22.11,
CTD-2151A2.3, CTD-2267G17.2, CTD-2324A24.2, CTD-2343P13.1, CTD-2355J17.2, CTD-3020H12.3, CTHRC1P1, CUL4AP1, CXorf51A, CYB5AP5, CYCSP44, CYP2C58P, CYP4F36P, DEFA4, DEFB121, DPPA5P4, DUSP21, DUXAP2, DYNLL1P5, EIF5P2, ELL2P2, FABP3P2, FAM166AP7, FCF1P6, FGFR3P5,
FGFR3P6, FOXR2, FSHB, FTH1P14, FTLP13, FXYD6P2, GAPDHP26, GDF2, GEMIN8P2, GP9, MAS1LP2, GS1-164F24.1, GS1-383H3.6, GS1-388B5.4, GS1-388B5.6, GS1-466O4.2, GSTA12P, GU182353.1, HIGD1AP10, HIGD1AP15, HIGD1AP3, HINT2P1, H2BC1, H2BC2P, H4C7,
HMGB1P15, HMGB1P32, HMGB1P45, HMGB3P19, HMGB3P27, HMGN2P21, HNRNPMP2, HOMER2P2, HSPA8P17, HSPE1P23, HSPE1P24, IFNA6, IFNL2, IGHEP1, IGHV1-24, IGHV1OR15-3, IGHV3-13, IGHV3-20, IGHV3-33-2, IGHV3-36, IGHV3-53, IGHV3-71, IGHV4-4, IGHV6-1, IGHV7-27,
IGHVII-1-1, IGHVII-33-1, IGHVII-44-2, IGHVII-60-1, IGHVII-78-1, IGHVIII-2-1, IGHVIII-25-1, IGHVIII-67-3, IGKV1D-16, IGKV1D-32, IGKV1OR2-118, IGKV2-18, IGKV2-19, IGKV2-30, IGKV2-38, IGKV2D-23, IGKV2OR2-2, IGKV2OR2-7, IGKV2OR2-7D, IGKV2OR2-8, IGKV2OR22-4, IGKV3-31, IGKV3D-25, IGKV5-2, IGKV6D-41,
IGLC5, IGLV1-40, IGLV2-18, IGLV3-12, IGLV3-13, IGLV3-2, IGLV3-30, IGLV3-31, IGLV3-9, IGLV7-35, IGLV7-43, IGLVI-20, IGLVIV-64, IGLVVI-25-1, KB-288A10.17, KRT128P, KRT8P30, KRTAP10-13P, KRTAP12-3, KRTAP19-1, KRTAP24-1, KRTAP3-4P, KRTAP5-14P, KRTAP9-2, KSR1P1,
LCE3E, LDHBP3, LILRP1, LIN28AP2, LIPT1P1, LL22NC03-22A12.12, LL22NC03-24A12.9, LL22NC03-30E12.11, LL22NC03-48A11.14, LUZP4P1, MAGEB16, MAGEB6B, MAPRE1P3, MED15P3, METTL8P1, MRGPRX1, MRPS21P1, MTCO1P17, MTCO1P56, MTCO2P20, MTCO2P29, MTCO3P38, MTCO3P8, MTND1P21, MTND2P15,
MTND2P22, MTND2P23, NANOGP10, NDUFS5P6, NIP7P1, NIPA2P2, NMNAT1P4, NOTCH2P1, NPBWR2, NUP58P1, OBP2B, OR10AE3P, OR10AF1P, OR10AK1P, OR10G6, OR10H4, OR11K2P, OR13C8, OR14I1, OR1A1, OR1D5, OR1M4P, OR1P1, OR1S1, OR2B4P,
OR2G1P, OR2H5P, OR2L8, OR3A4P, OR4A46P, OR4C13, OR4C14P, OR4K13, OR4K16P, OR51A7, OR51F3P, OR51H1, OR5BQ1P, OR5G4P, OR5J2, OR5M14P, OR5M9, OR5T2, OR6C3, OR6C6, OR6C68, OR6C75, OR6M3P, OR6P1, OR7A3P

Transcription factor: ONECUT1 (one cut homeobox 1)
